Organism: Xenopus tropicalis
Source: Alliance of Genome Resources disease annotations
Evidence codes: IEA electronic annotation

Associated genes (1):
- appl1 (adaptor protein, phosphotyrosine interacting with PH domain and leucine zipper 1): implicated via orthology, IEA based on APPL1 (Hsa)

Disease: maturity-onset diabetes of the young type 14
A maturity-onset diabetes of the young that has material basis in heterozygous mutation in the APPL1 gene on chromosome 3p14.
Identifier: DOID:0111111
Synonyms: maturity-onset diabetes of the young-14; MODY14
Parent terms: is a maturity-onset diabetes of the young
